# lineage variant

Organism: Caenorhabditis elegans
Source: WormBase phenotype annotations

The descendants of a particular precursor cell exhibit variations in developmental programs compared to their counterparts in control animals.

Genes whose perturbation gives this phenotype (34):
- egl-27 (Egg-laying defective protein 27;GATA-type domain-containing protein): (allele) WBPaper00003450
- mab-27: (allele) WB:WBVar00248939
- lin-11 (Protein lin-11): (allele) WB:WBVar00089478
- mig-5 (Segment polarity protein dishevelled homolog mig-5): (allele) WB:WBVar00241539; (allele) WB:WBVar00241555
- lin-14 (Protein lin-14): (allele) WBPaper00001144
- egl-46 (Transcription factor egl-46): (allele) WB:WBVar00089969
- bec-1 (Beclin homolog): (allele) WBPaper00056794
- lag-1 (Suppressor of hairless protein homolog): (allele) WB:WBVar00241097
- T23G4.128: (allele) WB:WBVar00000593
- unc-73 (CRAL-TRIO domain-containing protein;DH domain-containing protein;Rho guanine nucleotide exchange factor 26;Triple functional domain protein): (allele) WB:WBVar00143616
- dpl-1 (Transcription factor dpl-1): (RNAi) WBPaper00004635
- lin-27: (allele) WB:WBVar00000363
- T19E7.24 (ncRNA): (allele) WBPaper00056794
- daf-12 (Nuclear hormone receptor HR3;Nuclear hormone receptor family member daf-12): (allele) WB:WBVar00088536
- unc-86 (Transcription factor unc-86): (allele) WB:WBVar00143991
- ZC247.2 (DUF4704 domain-containing protein): (allele) WB:WBVar00089478
- ZC247.6 (ncRNA): (allele) WB:WBVar00089478
- lag-2 (Protein lag-2): (allele) WB:WBVar00241099
- elt-1 (GATA-type domain-containing protein;Transcription factor elt-1): (allele) WB:WBVar00275511
- vab-3 (Paired box protein 6 homolog): (allele) WB:WBVar00144308
- lin-12 (lin-12/Notch intracellular domain): (allele) WB:WBVar00089283; (allele) WB:WBVar00089300; (allele) WB:WBVar00089843
- emb-13: (allele) WB:WBVar00145355
- mpk-1 (Mitogen-activated protein kinase mpk-1): (allele) WB:WBVar00088300
- tlp-1 (Zinc finger protein tlp-1): (allele) WB:WBVar00000593
- lin-48 (Transcription factor ovo-like homolog lin-48): (allele) WB:WBVar00248945
- unc-39 (Homeobox protein unc-39): (allele) WB:WBVar00143068
- emb-18: (allele) WB:WBVar00145361
- ref-2 (Zinc finger transcription factor ref-2): (RNAi) WBPaper00005355
- sem-4 (Spalt-like protein sem-4): (allele) WBPaper00001105; (allele) WB:WBVar00090315
- let-765 (Protein strawberry notch homolog): (allele) WB:WBVar00242339
- ZC247.1 (63 kDa sperm flagellar membrane protein): (allele) WB:WBVar00089478
- egl-5 (Homeobox protein egl-5): (allele) WBPaper00031910
- ham-1 (Stork-head box protein ham-1): (allele) WBPaper00031910
- lin-30: (allele) WB:WBVar00144384

Further genes annotated to more specific terms (149):
ale-1, apr-1, apx-1, bar-1, bed-3, C37A2.t1, C49A1.11, cdc-14, cdc-25.1, cdc-25.2, cdc-48.2, cdf-1, cdk-8, cdk-9, ced-3, ceh-20, ceh-34, chw-1, cki-1, cog-1, cul-1, cwn-1, cye-1, div-1, dpy-22,
egl-13, egl-15, egl-18, egl-20, egl-31, egl-38, egl-44, elb-1, emb-24, end-1, end-3, epc-1, eya-1, F22E12.3, F44B9.8, F55A8.7, gex-3, gldi-8, glp-1, gon-2, gon-4, gsk-3, ham-3, hlh-1, hlh-6,
hlh-8, hmg-1.2, kin-19, lat-1, let-381, let-60, lin-1, lin-15, lin-15A, lin-15B, lin-17, lin-18, lin-23, lin-25, lin-26, lin-29, lin-31, lin-35, lin-39, lin-44, lin-47, lin-49, lip-1, lit-1, lrr-1,
lsy-25, mab-19, mab-3, mab-5, mab-9, mdt-30, mek-2, mev-1, mex-1, mex-3, mig-14, mig-2, mls-2, mom-2, oac-48, oma-1, osm-11, pie-1, pole-1, pole-2, pop-1, pry-1, R03C1.6, R06B9.7, R06C1.15,
ref-1, rfc-3, rfc-4, rnt-1, sem-5, set-2, skn-1, skn-4, skr-7, sld-5, sli-1, smk-1, soc-2, sop-3, sos-1, sptf-1, sptf-3, sup-17, sur-5, swsn-1, swsn-4, sys-1, T04A8.7, T24C4.5, T25C12.11,
T25C12.12, tcl-2, tlf-1, tra-1, trd-1, ufd-1, unc-3, unc-32, unc-37, unc-59, unc-62, unc-83, unc-84, unc-85, W10C8.17, wrm-1, wve-1, xnd-1, xpo-1, Y111B2A.34, Y18D10A.29, Y39G10AR.11, Y70G10A.3, zen-4

Identifier: WBPhenotype:0000093
Parent terms: is a cell development variant
Child terms with annotated genes: embryonic cell lineage variant (52); postembryonic cell lineage variant (114)
